Gene set: ER-associated misfolded protein catabolic process (GO:0071712)
Species: Caenorhabditis elegans
Database: WormEnrichr library Coexpression Predicted GO Biological Process 2018
Set type: genes predicted for the term from their co-expression with genes already linked to it

Genes (178):
aars-2, abi-1, acly-2, aka-1, algn-8, ani-2, app-1, asb-1, atx-3, cars-1, cas-2, cdc-25.1, cdc-48.1, cdc-48.2, cec-10, ced-3, cept-2, cgh-1, chc-1, chin-1, chl-1, cogc-3, cogc-5, cpb-1, cpb-3,
cpg-1, cpg-2, cra-1, csr-1, cul-3, cye-1, cyp-31A2, cyp-31A3, czw-1, daf-41, dagl-2, daz-1, dhhc-6, disl-2, dna-2, drp-1, ect-2, egg-4, egl-45, eif-2A, elli-1, erfa-3, F26F2.7, F44E7.4, fars-1,
fkb-6, gfat-1, gfat-2, gla-3, gld-1, gld-3, glh-2, glp-1, gmps-1, gpd-1, gpd-4, hcp-1, hcp-2, him-3, him-6, hmg-12, hop-1, hpo-9, hrde-1, hrpk-1, hsp-1, hsp-4, hsp-90, hxk-1, ife-3,
ima-1, ima-2, imb-3, immt-2, inx-22, K12D12.5, kars-1, kca-1, letm-1, mars-1, mei-2, mex-5, mre-11, mrp-4, mrp-7, msh-6, mut-7, nfx-1, nish-1, nmy-2, nos-1, npp-14, npp-9, nprl-3, ntl-2.2,
nud-1, oma-2, orc-1, pam-1, pas-1, pas-4, pas-7, plk-2, pold-1, polh-1, ppw-1, prg-1, ptr-2, puf-3, puf-5, puf-6, puf-8, pup-2, R06F6.8, ran-3, rbg-3, rde-3, rga-3, rme-2, rml-1,
rnp-8, rpl-11.1, rpn-1, rpn-2, rpn-5, rpn-6.2, rpn-8, rpn-9, rpt-1, rpt-6, rtel-1, sart-3, sdha-2, sep-1, skih-2, snpc-1.2, spe-41, spe-5, spe-6, spn-4, sqv-1, sqv-4, sqv-5, such-1, sucl-2,
sun-1, T05H10.1, tars-1, tat-3, tbcd-1, tdc-1, tdpt-1, tpp-2, uba-1, uba-2, uba-5, ufd-3, usip-1, vacl-14, vha-7, vps-35, wago-4, wee-1.3, wrn-1, xpb-1, xpf-1, Y57A10A.31, zif-1, zipt-7.1, ZK973.1,
zwl-1, zyg-11, zyg-9
